# MINOS1

Organism: Homo sapiens
Source: miEAA, miRTarBase mature

microRNAs (72):
hsa-miR-365a-3p hsa-miR-4728-5p hsa-miR-1827 hsa-miR-6776-5p hsa-miR-6780a-5p hsa-miR-3689c hsa-miR-940 hsa-miR-6777-3p hsa-miR-4768-3p hsa-miR-4746-3p hsa-miR-24-3p hsa-miR-7162-3p hsa-miR-6788-5p hsa-miR-7106-5p hsa-miR-5589-5p hsa-miR-4695-5p hsa-miR-4284 hsa-miR-485-5p hsa-miR-6808-5p hsa-miR-6771-5p hsa-miR-3622b-3p hsa-miR-3122 hsa-miR-5703 hsa-miR-383-3p hsa-miR-6894-5p
hsa-miR-450a-1-3p hsa-miR-4749-3p hsa-miR-4434 hsa-miR-6779-5p hsa-miR-6883-5p hsa-miR-365b-3p hsa-miR-3929 hsa-miR-887-5p hsa-miR-5787 hsa-miR-4516 hsa-miR-3622a-3p hsa-miR-454-5p hsa-miR-210-5p hsa-miR-149-3p hsa-miR-4466 hsa-miR-7706 hsa-miR-6799-5p hsa-miR-6089 hsa-miR-484 hsa-miR-4779 hsa-miR-3913-5p hsa-miR-518e-3p hsa-miR-7160-5p hsa-miR-4722-5p hsa-miR-6893-5p
hsa-miR-6884-5p hsa-miR-4505 hsa-miR-4649-3p hsa-miR-675-5p hsa-miR-6741-5p hsa-miR-6765-3p hsa-miR-6892-3p hsa-miR-30c-1-3p hsa-miR-665 hsa-miR-30b-3p hsa-miR-4266 hsa-miR-30c-2-3p hsa-miR-6513-5p hsa-miR-7977 hsa-miR-6746-5p hsa-miR-6785-5p hsa-miR-5690 hsa-miR-1273h-5p hsa-miR-3689a-3p hsa-miR-4478 hsa-miR-3689b-3p hsa-miR-6883-3p
